# autonomic nervous system development

Organism: Homo sapiens
Source: Harmonizome dataset GO Biological Process Annotations 2025
Set type: biological process
Association: gene-biological process associations from curated gene annotations
Measurement: association by literature curation

The process whose specific outcome is the progression of the autonomic nervous system over time, from its formation to the mature structure. The autonomic nervous system is composed of neurons that are not under conscious control, and is comprised of two antagonistic components, the sympathetic and parasympathetic nervous systems. The autonomic nervous system regulates key functions including the activity of the cardiac (heart) muscle, smooth muscles (e.g. of the gut), and glands. (Gene Ontology, GO_0048483)

Genes (17):
- NTRK1 (neurotrophic receptor tyrosine kinase 1)
- PHOX2B (paired like homeobox 2B)
- SEMA3A (semaphorin 3A)
- SOX11 (SRY-box transcription factor 11)
- SOX10 (SRY-box transcription factor 10)
- NF1 (neurofibromin 1)
- ASCL1 (achaete-scute family bHLH transcription factor 1)
- TFAP2B (transcription factor AP-2 beta)
- SOX4 (SRY-box transcription factor 4)
- GDNF (glial cell derived neurotrophic factor)
- GATA3 (GATA binding protein 3)
- NRP1 (neuropilin 1)
- SOX8 (SRY-box transcription factor 8)
- KIF26A (kinesin family member 26A)
- EDNRB (endothelin receptor type B)
- PHACTR4 (phosphatase and actin regulator 4)
- FN1 (fibronectin 1)

Link: http://amigo.geneontology.org/amigo/term/GO:0048483
